GO term: osteoclast maturation
Species: Rattus norvegicus
Database: Gene Ontology annotations
Description: A developmental process, independent of morphogenetic (shape) change, that is required for an osteoclast cell to attain its fully functional state. An osteoclast is a specialized phagocytic cell associated with the absorption and removal of the mineralized matrix of bone tissue, and which typically differentiates from monocytes.
Identifier: GO:0036179
Parent terms: is a cell maturation; part of osteoclast development
Aspect: biological process
Evidence codes: IEA electronic annotation; ISO sequence orthology; ISS sequence or structural similarity

Genes annotated directly (2):
- Fam20c (FAM20C, golgi associated secretory pathway kinase): acts upstream of or within, ISO
- P2rx5 (purinergic receptor P2X 5): involved in, ISS; IEA; ISO
